TRIM48 (Homo sapiens): relations recorded in curated interaction databases

TRIM48 interacts with NME7 (IntAct/BioGRID) [PMID 32296183]; PRMT1 (BioGRID) [PMID 29186683].